Organism: Homo sapiens
Source: ChEA3 tissue library, ovary
Content: genes co-expressed with the factor in samples of this tissue

Co-expressed genes (300):
C1orf159, RAB5C, LLNLR-304A6.2, AP3D1, CCR10, ST6GALNAC6, SMPD2, PHRF1, TSLIG3A, TUBGCP2, UBQLN4, CDK9, HNRNPA3P7, IRAK1, GTPBP6, GDI1, CPLANE2, TEKTIP1, GPR55, KRT18P2, MVD, RP11-45M22.4, TRIM80P, ACTG1P24, PNKP,
LBX2, RP11-101E5.2, PWWP2B, CD276, PLEKHM2, NAT9, DGKZ, ORAI1, TMEM184B, TSPOAP1, ALG12, RP13-254B10.1, RP11-501H19.2, PRDM15, ZNHIT2, LINGO3, AC103563.2, TTC7A, TBC1D9B, DUSP26, STX1B, TMEM175, FASN, SNX8, RP11-554D14.1,
RABL6, CSNK1G2, DAPK3, RBM22P5, KTI12, EDC4, PIEZO1, SLC6A8, RP11-667M19.5, ATP11A, MYPOP, NOSIP, DENND4B, GCSHP3, LRFN3, LPGAT1, TEX12, NCLN, CHPF, MED16, LMNA, CH17-12M21.1, GCM2, MST1, HSPBP1,
INF2, RP11-861L17.2, GAS2L1, TTLL12, ZBTB48, HIRA, SIX5, BCAR1, GIMAP3P, TSPAN4, RPS5P3, SLC2A6, PDCD1, FBXW5, WDR18, MLC1, TMEM25, LONP1, RNF224, PLXNB3, TAL2, CBARP, ARFGAP1, TMEM259, NPDC1,
ZNF628, SPRED3, TMEM115, RUFY4, CBY3, BTBD2, TMEM161A, MIMS3P, NCKIPSD, SGTA, PLEKHF1, GAK, PPAN-P2RY11, ADRM1, TBC1D3E, SHISA5, CSK, IL9RP3, KIAA2013, AMDHD2, HSD17B1P1, PGAP6, SLC34A3, SDF4, MTG1,
SBF1, LMF2, PTGER1, PLXNA1, SREBF1, PNPLA2, RNH1, SHROOM1, SPEG, HDAC5, CTC-428G20.1, PRM3, SLC38A10, BORCS6, WFS1, CEP164, TAB1, DGKQ, C16orf86, RAB11FIP5, MAP2K2, ARF3, TRMU, BCL9L, AC007562.1,
ZNF324, PRM2, SMIM1, SUSD2, CTDP1, RPS6KA4, RANBP10, HDAC11, FHIP2B, NAXD, CTB-118P15.3, RGS19, FAAP100, LRP3, MUC5B, TRIM28, MOB2, CAPN10, FLII, PNPLA6, NELFB, ZBTB45, SLC75A1, AKT1S1, RP1-130H16.18,
ATG13, VPS9D1, B3GAT3, NCF1C, GNB3, SLC39A13, CTDSP1, PEX10, ZAP70, ASPSCR1, SNPH, OGDH, NCDN, POLD1, RNF126, FADS1, GATD3, PFKL, CARMIL2, DOLK, GYS1, UBTD1, AKT1, UBXN6, AC010904.1,
CTD-2537I9.19, GTF2F1, OR6R2P, PLEKHG5, R3HDM4, SH3GL1, KRT8P44, CHMP1A, BRF1, CBX4, CSPG4P3Y, CSPG4P4Y, ABCD1, SLC9A1, LHB, CTD-2085J24.5, YBX1P6, KLC1, RP11-72I18.1, NCOR2, MXD3, RNF40, SNX21, AGRN, CHFR,
TRABD, UBE2M, A3GALT2, ABHD15, TP53I13, RUNX3, ATP13A2, SPATA2L, GMPPB, LMNB2, KCNJ12, INPP5E, CRIPAK, REXO1, GET4, CD44, TMEM129, SLC16A3, GNA12, LMX1B, CACTIN, ARRDC1, TMEM201, VPS18, RIMS3,
GCN1, ACAP3, ZBTB45P2, RP11-934B9.3, ZER1, TAF1C, VN2R10P, MTA1, LPCAT1, HK1, GIT1, INTS1, CDK11B, UNC13D, DMWD, FNDC10, CORO1B, TMEM86B, FBXL9P, PACSIN2, IRF2BP1, ZNF768, SLX9, FCGR2C, CFAP410,
MBD3, SPOUT1, TTYH3, TLDC2, TAOK2, LCNL1, ZNF598, ARHGEF18, XPO6, DVL1, KCNN4, TRMT61A, RP11-555K2.2, ULK3, BRAT1, ASPHD2, EEF1DP2, FBLN2, TMEM250, GJD3, JAG2, MEF2D, THAP4, ABHD17A, TESK1

Transcription factor: SNAI3 (snail family transcriptional repressor 3)
